Organism: Homo sapiens
Source: miEAA, miRPathDB GO Biological process mature

microRNAs (1):
- hsa-miR-877-3p

microRNA set: sensory perception of sweet taste
